RERFLCKJ
Homo sapiens, Harmonizome dataset CCLE Cell Line Gene Expression Profiles

A immortal human cell line cell that has the characteristics: Japanese lung adenocarcinoma, highly metastatic in SCID mice. Also refer to RCB0444 RCRF-LC-AI. Cell growth is slow. (Cell Line Ontology, CLO_0050047)

Set type: cell line
Association: gene-cell line associations by differential expression of gene across cell lines
Measurement: gene expression by microarray

High expression (502):
CGA, LINC00319, DNAI4, NCSTN, ODF2L, FPGT, BBOF1, SPEM2, SPRY3, SH3GLB1, PSCA, PIGK, ALG14, GTF2B, USP33, SELENOF, PRKAA2, CTBS, NANS, PDE8A, RPAP2, MPZL2, GNPTG, LOC100507201, INSL4,
CRISP3, RORC, KLHL22, OR12D3, ACP2, GOLM1, S100P, TMED5, LOC100506860, MUC15, LOC100507506, C19orf18, HFE, TMEM59, SPAG17, TMEM139, TMC4, FNBP1L, OR7A10, TRIM45, SLC45A4, PGM3, ZZZ3, BTBD8, ABCD3,
MUC5B, C20orf173, PXT1, MAFK, C21orf91-OT1, MAPK4, C5AR2, SMIM5, BDKRB2, AZGP1, HGSNAT, NR4A2, GDAP2, TMEM167B, LOC648691, PPBP, RPF1, PPIL2, PDXDC1, ZNHIT6, TFF1, CRACR2B, LDHC, MCOLN3, PPP1R11,
LOC100127974, GOLGA5, PIM3, TM2D1, BCAS1, ZNF677, PTPRH, BCAR3, SEC22B, NPW, ENPP5, RAB26, LOC100507513, MIGA1, ACADM, GINM1, C22orf23, SRP54, GNG5, RWDD2A, LINC00486, OMA1, TMEM213, LOC100505774, KRTCAP2,
EDARADD, KLHL2, GSTK1, SLC35B3, NAPRT, ANXA9, ACOX1, SDR9C7, MAP10, SLC30A7, ANKRD9, LOC339568, PNPLA2, SLC35A3, SLC44A3, LOC100507534, SLC35A1, MMUT, RXRB, DR1, DNAJC28, S100A14, SDF2L1, LZTR1, ZNF221,
CD163L1, NXNL2, BAG1, TRIM39, SEC16A, RPS6KA2, COPA, TACC2, TOM1, VSTM2L, GUSB, COPB2, VPS52, TUFT1, TMED3, SLC17A5, FIBCD1, FGG, YIPF1, SPNS2, C1orf52, GOLGA2, GOLGB1, DIPK1A, CREBL2,
MAPK1, SRSF11, ATP11A, OVGP1, UBE2L3, COG6, TMEM214, CASC2, CPE, PLAC1, PI4KA, SULT2B1, YIPF3, FLVCR2, OAS1, MC2R, RAB25, SMOC1, CPZ, DGCR2, LMNTD1, TIGD2, TRIM42, OAZ3, PCSK9,
TMEM79, IFT20, PTP4A1, SLC50A1, OR1J4, PDZD2, NT5C2, LINC00474, NCCRP1, ZNF350, THAP7, SCGB3A1, AGR2, SLC13A2, TMCO5A, NIT1, BNIPL, VPS45, ZNF606, SNAP29, NAXE, RGL2, FILIP1, NDEL1, METTL21EP,
NAALADL2, COG7, ING2, TDRKH, LOC284395, KYAT3, OR6B1, OR11A1, P4HTM, CYP3A4, RHOV, PP14571, EML2, GBP3, FGA, ELMOD2, LRRC8B, ZNF252P-AS1, MAN2B2, P2RY6, ZNF274, OR2C3, FURIN, ASB14, AKAP9,
VWA5A, DBT, PON3, RTL10, B4GALT4, CCNJL, ARL1, OR5K1, UHMK1, RNF39, CYP4X1, SPOCK2, LGR4, TMPRSS11E, CPAMD8, ACTRT2, FAM8A1, LOC100131564, LINC00113, IER5L, HS2ST1, TC2N, KIAA0513, GLUL, C1orf56,
GALNS, LOC100506406, ZNF204P, SPTSSA, DNTTIP2, EVI5, SERHL2, JTB, COMT, LINC02912, MUC6, TMEM61, ENPP1, IFNA2, PRSS27, EFNA1, AGR3, TTTY14, SGSM2, GPR153, MINDY1, NPIPB15, SLC31A1, TYW3, MIPOL1,
ZNF579, PLEKHG6, GALNT12, SLC44A1, POU4F3, GLMN, GOLPH3L, LINC00421, MSLN, MAS1, ATOSA, PF4, AVPI1, PBOV1, PLPP5, PATJ, BCAS2, COPB1, C8orf34, PDE8B, ERLN, THAP7-AS1, CPNE4, KCNK15, CASKIN1,
SMYD4, NRAP, RWDD3, MANSC1, SLC16A4, PRKACB, YIPF2, SON, ATP6V1E1, DNAI3, ATG9B, IGLV5-45, PIP, PPP1R3C, PEX11A, FNDC3A, GRAMD2A, AGTR2, PLBD1, CCR4, CFAP206, CPLANE1, SLC2A10, PKHD1, RTCA,
TRAV17, WASL, RABGGTB, PIAS3, EPS8L1, PCDHAC1, ARHGAP42, SACK1E, GGT6, KLHDC2, MFSD6L, TCTN1, PRR18, ESS2, FFAR4, MAGIX, DNAAF4, SMPDL3B, VSIG10L, GABARAP, GNA14, TBX1, FRA10AC1, SCEL, DAOA,
MED15, CDC50A, DPM3, S100A6, TSTD1, GALNTL5, CYP24A1, PBXIP1, TCTN3, OSR2, PEX7, LIN52, MS4A12, BACE2, NUBPL, SIL1, CHMP2A, FGF16, C2CD4A, TAX1BP1, DAP, XBP1, ARHGEF37, LTBR, CSF2RA,
SLC71A1, PTK6, HYKK, BCAR4, CNIH1, LYPD3, C11orf42, LOC728613, BCL2L13, DSCAM-AS1, MPC1, ASH1L, NMRK1, TRPC5, SMOX, HJV, CYP1B1, PRND, JHY, KRT19P2, NHEG1, IBTK, SPIRE1, KIAA1549, LOC100505938,
AMPD3, LIAT1, VTCN1, UPK3B, TNFSF12, ALDH3B1, CLDN20, ANAPC13, TFG, FETUB, B3GALT4, PDE4D, LMTK3, CDYL, MCEE, LOC100128164, OTC, C5orf47, ATOH8, GON4L, MON2, DACT2, TSKU, NBPF3, LOC100506858,
MLPH, LOC100130964, FASTK, INPP5K, MRPL40, CRCT1, SACK1A, ASNS, SCRN2, IGSF11-AS1, IMMP2L, PGCKA1, NPBWR2, SELENBP1, RING1, ALDH1L1, CLDN7, CTNNA1, ENPP4, ZBED8, ATP6V1G1, RASD1, FUCA1, RNF167, TSPAN13,
BPIFB1, LOC100049716, RNASET2, ATP2A3, ERLEC1, BMP5, VNN3P, LYSMD1, ADIPOR1, UQCC2, C1GALT1, GALNT16, CDC42BPG, WARS2, LOC100131655, LINC02961, TCHH, CAPN12, LEPROT, PKN2, RASEF, ZFY-AS1, PDE4B, FUT3, SECTM1,
ZSCAN16, LOC100506351, CREB3L4, FAM120AOS, AQP3, WDR31, ANK3, SLC22A14, SIX5, CFAP43, DUSP1, WNT7B, TMEM71, SLC6A6, S100A13, DHX29, DHRS1, PRXL2A, LOC100507520, TSEN34, PRSS8, ZNF804B, ACSL1, CASC15, HSF2BP,
PCDHGA1, KRT10-AS1

Low expression (285):
NKPD1, BTBD17, MTA2, NR1I3, LOC100505650, PAK2, MAK16, LOC646214, PGK1, TCF3, SMARCA4, GPR78, RNF138, SLC2A5, EFNB1, H1-9P, TMEM201, SKAP1, PINX1, RASA1, CCDC85B, OXTR, XXYLT1, CBFB, DIO3OS,
OPA1, PAGE1, LMNB2, NOP16, SNTG1, AGPAT5, IVNS1ABP, SNAPC2, DSCR4, IL4I1, VBP1, USP40, LSM7, YJU2, CNOT7, SDE2, STK11, TCOF1, ATP6V1B2, MAPRE1, GJA10, HIP1, BRSK2, PIM2, IL23R,
IBA57, NEIL2, LRCH3, RBMX, NUCLEOLIN, HOXD4, PSMB2, DET1, G3BP1, NGB, GLA, SNIP1, INPP5B, LHFPL1, UTP25, HAUS7, LOC100506504, CIAO2B, TTI2, ARK2N, NCBP2, EIF4E, BFSP2, UTP4, COX7B,
CARM1, RNF2, MGAT5, ATP11C, PRRX2, ESYT1, TXNL1, PLA1A, SNX16, CTDP1, WDR12, MEAF6, PSTK, MBD3, CHMP7, DCAF6, FOXK1, MAPRE2, TNPO2, TOMM22, ERF, GNL3L, SS18, AIP, IVD,
CAMSAP1, C12orf75, MRPL44, POLG, TERB1, FAR1, PGLYRP3, METAP1, RBFA, TAF1, RGS12, TAF5L, STX2, MEFV, GATAD2A, NFYC, TERF1, PCBD2, RAB29, BLMH, DKC1, MGC2889, LBR, UCK2, ERICH1,
RAVER1, PTDSS1, PRPF38A, CCDC83, MYO1A, FAM216A, ARPC5, BANF2, XPO7, NT5DC2, ITGA11, NKRF, PCNX1, RLF, PRKACA, SLC36A1, BCS1L, CHAT, TMEM121B, EFHD2, ARHGEF40, SLC25A15, THG1L, EIF3I, HNRNPDL,
TXNL4B, WDR18, LOC339352, PRRC2C, XPO1, STX6, ELAVL1, SCGN, TEKTL1, ELK4, FERMT3, ZBTB7C, SLC45A1, KDSR, ANKRD30B, SLC28A3, RTL5, EXOSC6, CHD4, SFPQ, TFAP4, HPRT1, MRPL4, TIMM17A, CPAP,
ZNF24, ARHGAP19-SLIT1, TXLNA, STIL, MYO9B, PARP1, DDX49, FARSA, GAL3ST1, LOC100130548, SOD1, GREP1, WASF1, YEATS2, EIF4E2, KHSRP, PES1, GLS, CDK4, HDGFL2, XPR1, CXorf38, MED28, ASF1B, REEP4,
GRIN3B, NHEJ1, HJURP, PPP2R2A, SVBP, MPND, AWAT1, CACNB1, TIMM44, RAP2A, MGAT2, SLC39A14, CENPF, RNF212, CD34, LOC100506124, IPO5, FAM168B, SOX14, MPP2, COL11A1, UBA52, SRGAP2, PIAS2, ST3GAL2,
FLNA, DDX39A, KIF5C, VAMP7, KIAA0087, CENPL, SF3B3, CD320, PPAN, PPM1G, HSD17B3, TGM6, WDR36, HMGB1, ORC6, ICA1L, POLR3D, PKNOX1, GRPEL1, CHST1, WDR54, SMG1, GADD45GIP1, LOC401442, XKR6,
CD244, METTL3, LAS1L, TXNL4A, DPH2, EMC8, PABIR2, AP1M1, PABPC4, SLC39A5, CCDC28B, FAM215A, DNM3, NLRP5, ANKMY1, EXOSC3, ADGRG5, ARMC6, VCF2, RAPGEF6, IMPDH1, FAM32A, GNA13, COA7, PPIH,
NNAT, PAQR3, CDK8, NUP93, ALG6, LSG1, SLC25A32, PLEKHO2, EGR4, LSP1
